Organism: Homo sapiens
Source: KEA3, PhosphoNetworks.rawKSI library
Content: substrates found on protein microarrays (PhosphoNetworks)

Substrates (24):
NACC2 TEAD3 RNH1 NDUFB4 TBC1D10B UPK3A ZNF221 WDR45B MYRF LZTS1 EXOSC7 FHL2 XRCC1 HLCS TOX EZH1 COX6C ZIC4 NEK3 CSRP3 ADAR CPSF2 NEUROD1 PAGE4

Kinase: MYLK (myosin light chain kinase)
